GOBP_REGULATION_OF_POST_TRANSLATIONAL_PROTEIN_MODIFICATION
Homo sapiens, MSigDB 2026.2.Hs, GO biological process

regulation of post-translational protein modification

Exact source: GO:1901873

Members (217):
ABCA2, ABL1, ADGRB1, AKT1, AMER1, ANGPT1, ARNT, ARRDC3, ARRDC4, AXIN1, BAG2, BAG5, BCL10, BEX1, BEX2, BEX3, BEX4, BIRC2, BIRC3, BIRC7, BIRC8, BMI1, CAMLG, CAPN3, CAV1,
CDC14B, CDC20, CDK1, CDK5RAP3, CDKN2A, CENPS, CENPX, CEP63, CEP78, CHP1, COMMD1, COPS2, COPS3, COPS4, COPS5, COPS6, COPS7A, COPS7B, COPS8, COPS9, CRTAP, CRY1, CTNNB1, CUL3, DAXX,
DCUN1D1, DCUN1D2, DCUN1D3, DCUN1D4, DCUN1D5, DDX3X, DERL1, DNAJA1, DNAJA3, DNAJB2, DTX3L, EGR1, EPAS1, FAM107A, FAM170A, FANCI, FANCM, FBXO33, FBXO4, FBXO5, FBXW7, FLCN, FOXF2, FSCB, FZR1,
GABARAP, GNL3, GNL3L, GOLGA2, GPS1, GPS2, GSK3A, GSK3B, GTPBP4, HAMP, HDAC3, HDAC4, HDAC8, HIF1A, HSP90AA1, HSP90AB1, HSP90AB3P, HSPA1A, HSPA1B, HSPA5, HSPBP1, HUWE1, INAVA, IP6K2, ISG15,
ITCH, IVNS1ABP, KCTD10, KDM1A, KLHL40, LAPTM5, LRRK2, MAD2L1, MAD2L2, MAGEA2, MAGEA2B, MAGEC2, MALT1, MAPK9, MARCHF6-DT, MARCHF7, MINAR1, MIR101-1, MIR138-1, MTA1, MTBP, MUL1, MYCBP2, N4BP1, NDFIP1,
NDFIP2, NOD2, NOP53, NSMCE3, NXN, OGT, OTUD4, P3H1, PARK7, PARP10, PAXIP1, PDCD6, PEF1, PER2, PHF23, PIAS1, PIAS3, PIAS4, PINK1, PINX1, PLAA, PPIA, PRICKLE1, PRKCE, PRKCG,
PRKN, PRMT3, PSMD10, PTPN22, PTTG1IP, RASD2, RASSF1, RBX1, RELA, RIPK2, RPS2, RPS3, RWDD3, SAE1, SASH1, SENP2, SEPTIN4, SH3RF2, SIAH2, SIRT7, SPHK1, SPOPL, SPRTN, SPRY2, SPSB4,
SQSTM1, STK33, STUB1, SVBP, TAF1, TANK, TBC1D7, TCF25, TGFBR1, TNFAIP3, TNIP1, TOLLIP, TRAF6, TRIB3, TRIM21, TRIM44, TSPO, TSPYL5, TTC36, U2AF2, UBA2, UBB, UBE2C, UBE2D1, UBE2L3,
UBE2N, UBE2S, UBE2V1, UBE2V2, UBE3A, UBQLN1, UBXN1, UFL1, USP4, USP44, VCP, VPS28, WASHC1, WFS1, WNK1, XIAP, ZC3H12A
